Organism: Canis lupus familiaris
Source: Gene Ontology annotations
Aspect: biological process
Evidence codes: IEA electronic annotation

Genes annotated directly (2):
- CALCR (calcitonin receptor): involved in, IEA
- IAPP (islet amyloid polypeptide): involved in, IEA

GO term: amylin receptor 2 signaling pathway
The series of molecular signals initiated by an extracellular amylin, or another ligand, combining with an amylin receptor 2 (AMY2), a G protein-coupled receptor complex, on the surface of the target cell. The AMY2 signaling pathway can also be initiated by adrenomedullin (AM/ADM).
Identifier: GO:0150060
Synonyms: AMY2 signaling pathway
Parent terms: is a amylin receptor signaling pathway
